# positive regulation of nervous system development (GO:0051962)

Organism: Caenorhabditis elegans
Source: WormEnrichr library Coexpression Predicted GO Biological Process 2018
Set type: genes predicted for the term from their co-expression with genes already linked to it

Genes (200):
aat-5, abts-3, ace-2, acr-19, acr-5, acr-6, acy-1, acy-2, aex-3, amt-2, amt-3, bug-1, cab-1, cal-4, camt-1, cca-1, ccb-1, cccp-1, cdka-1, cfi-1, cha-1, che-12, che-3, cho-1, ckk-1,
ckr-2, clip-1, cmk-1, cpna-4, cpna-5, daf-37, daf-4, daf-5, dgk-1, dkf-2, dop-1, dop-2, dop-3, dop-5, dop-6, dyn-1, eat-4, egl-10, egl-19, egl-2, egl-21, egl-47, egl-8, exp-1, F10E7.9,
F21D12.3, F54C9.7, fbxl-1, flp-1, flp-18, flp-7, flp-9, fmi-1, frm-3, gap-1, gar-1, gar-2, gbb-1, gbb-2, gcy-15, glc-3, glr-5, gpa-14, gpa-2, gpa-3, gpa-7, gpcp-1, grk-2, hda-4, hif-1,
ida-1, irk-1, ist-1, jnk-1, jph-1, K09E9.4, K11H12.9, kcc-2, kcnl-2, kin-1, klu-2, kvs-1, lad-2, lgc-31, lgc-39, lgc-41, lgc-46, lgc-50, lgc-56, lgc-57, lgc-58, lin-14, lin-2, lin-59, lite-1,
lron-14, M03C11.1, madd-4, mapk-15, marc-5, mec-1, mec-18, mec-4, mef-2, mgl-2, mgl-3, mnk-1, mod-1, nca-2, ncx-4, nhr-6, nlp-1, nlp-14, npr-14, npr-16, npr-18, npr-27, npr-3, odr-10, odr-3,
olrn-1, pde-1, pde-3, pde-4, pde-6, pdfr-1, pkc-1, plc-1, plx-2, ptl-1, ptp-3, qui-1, rab-3, rab-37, rbf-1, rga-6, rimb-1, sad-1, sbt-1, scd-2, ser-3, ser-4, ser-7, slo-1, slo-2,
sma-9, snn-1, snt-3, snt-4, snt-5, sol-1, stn-1, syd-1, tag-180, tax-6, tbc-16, tbc-8, tmc-1, tom-1, tpa-1, trk-1, trp-1, trp-2, twk-17, twk-29, twk-39, twk-43, twk-7, tyra-3, ubc-17,
unc-10, unc-103, unc-13, unc-14, unc-16, unc-18, unc-2, unc-25, unc-31, unc-36, unc-41, unc-43, unc-44, unc-49, unc-53, unc-58, unc-64, unc-68, unc-7, unc-73, unc-77, unc-79, unc-80, unc-9, zfh-2
